Organism: Gallus gallus
Source: Gene Ontology annotations
Aspect: biological process
Evidence codes: IBA biological aspect of ancestor; IDA direct assay; IEA electronic annotation; IMP mutant phenotype

Genes annotated directly (1):
- NCAM1 (neural cell adhesion molecule 1): involved in, IDA PMID:7961669; IMP PMID:7961669

Genes annotated directly: involved in, IEA (14):
- SLITRK5 (SLIT and NTRK like family member 5)
- NTNG1 (netrin G1)
- IL1RAP (interleukin 1 receptor accessory protein)
- SLITRK1 (SLIT and NTRK like family member 1)
- CADM1 (cell adhesion molecule 1)
- ITGA3 (integrin subunit alpha 3)
- PCDH17 (protocadherin 17)
- EFNA5 (ephrin A5)
- ELFN1 (extracellular leucine rich repeat and fibronectin type III domain containing 1)
- LOC107054133 (uncharacterized LOC107054133)
- FLRT3 (fibronectin leucine rich transmembrane protein 3)
- ELFN2 (extracellular leucine rich repeat and fibronectin type III domain containing 2)
- LOC121106448 (SLIT and NTRK like family member 2)
- SPARCL1 (SPARC like 1)

Genes annotated directly: involved in, IBA (4):
- CDH9 (cadherin 9)
- LRFN5 (leucine rich repeat and fibronectin type III domain containing 5)
- TENM1 (teneurin transmembrane protein 1)
- TENM2 (teneurin transmembrane protein 2)

Genes annotated directly: involved in, IBA; IEA (6):
- PTPRD (protein tyrosine phosphatase, receptor type D)
- LRRC4C (leucine rich repeat containing 4C)
- PTPRS (protein tyrosine phosphatase, receptor type S)
- GPC4 (glypican 4)
- CDH6 (cadherin 6)
- CDH10 (cadherin 10)

GO term: synaptic membrane adhesion
The attachment of presynaptic membrane to postsynaptic membrane via adhesion molecules that are at least partially embedded in the plasma membrane.
Identifier: GO:0099560
Synonyms: synapse adhesion between pre- and post-synapse
Parent terms: is a cell-cell adhesion; part of synapse organization
